# dihydrolipoyllysine-residue acetyltransferase activity

Organism: Saccharomyces cerevisiae S288C
Source: Gene Ontology annotations
Aspect: molecular function
Evidence codes: EXP inferred from experiment; IBA biological aspect of ancestor; IDA direct assay; IEA electronic annotation; NAS non-traceable author statement; RCA reviewed computational analysis

Catalysis of the reaction: N(6)-[(R)-dihydrolipoyl]-L-lysyl-[protein] + acetyl-CoA = N(6)-[(R)-S(8)-acetyldihydrolipoyl]-L-lysyl-[protein] + CoA.

Genes annotated directly (1):
- LAT1 (dihydrolipoyllysine-residue acetyltransferase): enables, IDA PMID:2271545; EXP PMID:7030741; IEA; IBA; 1 more

Complexes and other annotated entities (1):
- Mitochondrial pyruvate dehydrogenase complex: enables, NAS PMID:18180296

Identifier: GO:0004742
Synonyms: dihydrolipoamide S-acetyltransferase activity
Parent terms: is a S-acetyltransferase activity; is a catalytic activity, acting on a protein
